Organism: Homo sapiens
Source: Gene Ontology annotations
Aspect: biological process
Evidence codes: IBA biological aspect of ancestor; IDA direct assay; IEA electronic annotation; IEP expression pattern; IMP mutant phenotype; ISS sequence or structural similarity; NAS non-traceable author statement; TAS traceable author statement

Genes annotated directly (50):
- BRAF (B-Raf proto-oncogene, serine/threonine kinase): involved in, IDA PMID:18567582; IDA PMID:29433126; IBA
- MAP3K7 (mitogen-activated protein kinase kinase kinase 7): involved in, IDA (has input MAPK8) PMID:11865055; IDA PMID:8663074; IEA
- FGFR3 (fibroblast growth factor receptor 3): involved in, TAS PMID:10918587
- MEF2C (myocyte enhancer factor 2C): involved in, IMP PMID:11160896; IDA PMID:9858528
- MAP3K3 (mitogen-activated protein kinase kinase kinase 3): involved in, TAS PMID:9006902; IBA
- MYC (MYC proto-oncogene, bHLH transcription factor): involved in, IMP PMID:17873522
- POU4F2 (POU class 4 homeobox 2): involved in, IDA PMID:21241485
- STUB1 (STIP1 homology and U-box containing protein 1): involved in, ISS; IEA
- BRAP (BRCA1 associated protein): acts upstream of or within, IDA PMID:14724641 | involved in, TAS
- CAMKK2 (calcium/calmodulin dependent protein kinase kinase 2): involved in, TAS PMID:11395482
- HRAS (HRas proto-oncogene, GTPase): involved in, TAS; IEA
- MAPK3 (mitogen-activated protein kinase 3): involved in, NAS PMID:20018936; IDA (occurs in brain microvascular endothelial cell; part of epidermal growth factor receptor signaling pathway) PMID:24854121; TAS PMID:36354136; IEA
- FSHR (follicle stimulating hormone receptor): involved in, NAS PMID:35002517
- MAP3K11 (mitogen-activated protein kinase kinase kinase 11): involved in, IMP PMID:15258589
- HSF1 (heat shock transcription factor 1): involved in, IDA PMID:12917326
- PLVAP (plasmalemma vesicle associated protein): involved in, IDA PMID:15155804
- MAPK8IP2 (mitogen-activated protein kinase 8 interacting protein 2): acts upstream of or within, IDA PMID:12244047
- MAP3K20 (mitogen-activated protein kinase kinase kinase 20): involved in, IDA PMID:18331592; IEA
- CGA (glycoprotein hormones, alpha polypeptide): involved in, NAS PMID:35002517
- MAP3K8 (mitogen-activated protein kinase kinase kinase 8): involved in, IDA PMID:1833717; IBA
- RAF1 (Raf-1 proto-oncogene, serine/threonine kinase): involved in, IDA (part of interleukin-8-mediated signaling pathway) PMID:8576262; IBA; IEA
- RAPGEF2 (Rap guanine nucleotide exchange factor 2): involved in, NAS PMID:10934204
- MAP2K6 (mitogen-activated protein kinase kinase 6): involved in, IDA PMID:8663074; IBA; IEA
- MAPK1 (mitogen-activated protein kinase 1): involved in, IDA PMID:15850461; IDA (occurs in brain microvascular endothelial cell; part of epidermal growth factor receptor signaling pathway) PMID:24854121
- YWHAE (tyrosine 3-monooxygenase/tryptophan 5-monooxygenase activation protein epsilon): involved in, IDA PMID:12917326
- ZFP36L1 (ZFP36 like 1 zinc finger CCCH-type): involved in, IDA PMID:18326031; IDA PMID:20166898; IEA
- FGFR1 (fibroblast growth factor receptor 1): involved in, TAS PMID:10748122
- FSHB (follicle stimulating hormone subunit beta): involved in, NAS PMID:35002517
- MAP3K5 (mitogen-activated protein kinase kinase kinase 5): involved in, IDA PMID:17210579; IDA PMID:21771788; TAS PMID:8974401; IEA
- MAP2K5 (mitogen-activated protein kinase kinase 5): involved in, ISS; IBA; IEA; ISS PMID:20551324
- IL31RA (interleukin 31 receptor A): involved in, NAS PMID:11877449
- MAPKAPK2: involved in, IDA PMID:15850461; TAS PMID:8179591; IEA
- KRAS (KRas proto-oncogene, GTPase): involved in, TAS; IEA
- LRRK2 (leucine rich repeat kinase 2): involved in, IDA PMID:17200152
- PABPN1 (poly(A) binding protein nuclear 1): involved in, ISS; IEA
- TAOK3 (TAO kinase 3): involved in, IMP PMID:10924369; IBA
- MAPK12 (mitogen-activated protein kinase 12): involved in, IDA PMID:15850461; TAS; IEA
- CCR5 (C-C motif chemokine receptor 5): involved in, IEP PMID:12032188
- MAPK8 (mitogen-activated protein kinase 8): involved in, IDA PMID:15850461; IEA
- CCL3 (C-C motif chemokine ligand 3): involved in, IEP (occurs in glomerular mesangial cell) PMID:12032188
- ZFP36 (ZFP36 zinc finger CCCH-type): involved in, IMP PMID:15187101; ISS; IEA
- MAP2K4 (mitogen-activated protein kinase kinase 4): involved in, IBA; IEA
- MAP2K1 (mitogen-activated protein kinase kinase 1): involved in, IBA; IEA
- SCG2 (secretogranin II): involved in, IDA PMID:14970115
- NRAS (NRAS proto-oncogene, GTPase): involved in, TAS; IEA
- RASGRP3 (RAS guanyl releasing protein 3): involved in, NAS PMID:10934204
- MAP3K4 (mitogen-activated protein kinase kinase kinase 4): involved in, IDA PMID:9305639; IDA PMID:9827804; IEA
- FGF13 (fibroblast growth factor 13): acts upstream of or within, IDA PMID:12244047
- MAPKAPK3: involved in, IDA PMID:15850461; IEA
- NRTN (neurturin): involved in, TAS PMID:8945474

Genes annotated directly: involved in, IEA (36):
DUSP19, EDN1, MAPK8IP3, AKAP13, SH3RF1, KSR2, NPR2, MAP4K5, EGFR, MAPK13, MAPK9, NFKB1, TLR7, PBK, MAPK6, ATF2, TLR3, MAPKAPK5, MAP3K6, IQGAP1, RIPK1, MAPK10, RIPK2, NLK, ZFP36L2,
MAP3K15, SMAD3, PAK3, PEA15, KSR1, MAPK11, MAP3K9, SPAG9, MAPK4, MAP3K21, MAPK15

Genes annotated directly: involved in, IBA (11):
- MAP3K1 (mitogen-activated protein kinase kinase kinase 1)
- MAP3K19 (mitogen-activated protein kinase kinase kinase 19)
- ARAF (A-Raf proto-oncogene, serine/threonine kinase)
- SBK2 (SH3 domain binding kinase family member 2)
- MINK1 (misshapen like kinase 1)
- MAP4K4 (mitogen-activated protein kinase kinase kinase kinase 4)
- MAP2K2 (mitogen-activated protein kinase kinase 2)
- MAP3K14 (mitogen-activated protein kinase kinase kinase 14)
- MAP2K3 (mitogen-activated protein kinase kinase 3)
- MAP3K2 (mitogen-activated protein kinase kinase kinase 2)
- TNIK (TRAF2 and NCK interacting kinase)

Genes annotated directly: involved in, ISS (5):
NF1, MOS, MAPK7, SHANK3, MAPK14

Genes annotated directly: involved in, TAS (13):
DUSP5, DUSP6, DUSP7, DUSP9, PPP1CB, PPP1CC, PPP5C, PTPN3, PTPN7, RBX1, RCE1, USP17L2, ZDHHC9

Shown not to apply (2):
- PAK1 (p21 (RAC1) activated kinase 1): involved in, IDA PMID:8805275
- RIT2 (Ras like without CAAX 2): involved in, ISS

Complexes and other annotated entities (3):
- TAK1-TAB complex, TAB2 variant: involved in, IEA
- TAK1-TAB complex, TAB3 variant: involved in, IEA
- Follicle Stimulating Hormone, type 3 receptor complex: involved in, NAS PMID:35002517

Further genes annotated to more specific terms (48):
CTSH MAP3K10 EGF IKBKB TMEM219 PTGER4 IRAK1 ITGAV MYD88 CCM2 CCL11 SMAD4 PRNP SOX9 MAPK8IP1 MAP4K2 JUN MAP3K13 HTR2B TAOK2 GPS1 MAP2K7 FGF23 IL13RA2 IRAK4
CRKL DAXX MAP3K12 IL13 CRYAB SH2D3C FGF14 FGF10 MAP1LC3A MAP4K1 CASR GPS2 SH2D3A FGF12 LGALS9 CDK1 WNK4 KARS1 ARHGEF6 CHI3L1 TNFRSF19 MAP4K3 BECN1

GO term: MAPK cascade
An intracellular protein kinase cascade containing at least a MAP kinase (MAPK). It starts with the activation of a MAP3K, and the consecutive activation of a MPK2K and a MAPK. The cascade can also contain an additional tier: the upstream MAP4K. The kinases in each tier phosphorylate and activate the kinase in the downstream tier to transmit a signal within a cell.
Identifier: GO:0000165
Synonyms: MAP kinase cascade; MAP kinase kinase kinase cascade; MAPK signal transduction; MAPKKK cascade; mitogen-activated protein kinase cascade
Parent terms: is a intracellular signaling cassette
Child terms with annotated genes: JNK cascade (45); p38MAPK cascade (16); stress-activated MAPK cascade (16); ERK1 and ERK2 cascade (31); ERK5 cascade (1)
